microRNA: hsa-miR-1-3p (part 3 of 4)
Species: Homo sapiens
Database: DIANA-TarBase v9

Targets supported by Microarrays, continued:
PUS3, PXYLP1, RAB11A, RAB2B, RAB33B, RAB39B, RABL2A, RABL2B, RACGAP1, RAD17, RAD54B, RARRES1, RASGRP1, RASSF5, RAVER2, RBM47, RBPJ, RCN1, RCOR2, RECK, REDIC1, REM2, REPS2, RFESD, RGN,
RGS17, RHOBTB1, RHPN2, RIBC2, RIMS3, RIN1, RIPK4, RMI1, RNF111, RNF135, RNF138, RNF150, RNFT2, ROR1, RTN4IP1, RUNDC3B, RWDD1, RWDD3, RWDD4, RXFP1, S100G, SACK1B, SAMD15, SAMD9, SAXO6,
SAYSD1, SCAPER, SCMH1, SCN3A, SEC31B, SEC63, SELENOM, SEMG2, SENP8, SEPSECS, SERAC1, SERPINB1, SERPINI1, SERTM1, SETBP1, SFI1, SGK3, SGO1, SGSM3, SH2D4A, SH3GL2, SH3TC2, SHCBP1, SHPRH, SIDT2,
SLAIN1, SLC10A4, SLC16A14, SLC16A9, SLC22A4, SLC25A21, SLC25A43, SLC26A7, SLC27A2, SLC30A5, SLC35A3, SLC35B3, SLC35D1, SLC35G1, SLC36A4, SLC39A3, SLC47A1, SLC67A2, SLFN12, SLITRK3, SLITRK4, SMAD9, SMARCAL1, SMC2, SMC6,
SMIM3, SMKR1, SNAI2, SNAP25, SNRNP200, SNX13, SNX21, SOX5, SPATA2L, SPDL1, SPICE1, SPINK1, SPOUT1, SRBD1, SRGAP2, SRP54, SSH3, STAT2, STK36, STRADB, STXBP4, STXBP5, SUPT3H, SUSD1, SUSD5,
SYDE2, SYNC, SYNPO2L, SYTL2, SYTL4, TACC3, TAF5, TAS2R10, TAT, TBC1D30, TBC1D31, TBC1D9, TBCCD1, TBP, TCEAL1, TCOF1, TDRD7, TDRD9, TENT5B, TERF1, TEX30, THAP12, THAP2, THUMPD2, TIAM2,
TIGD1, TIGD2, TIGD4, TIMP4, TMED10, TMEM117, TMEM131L, TMEM187, TMEM268, TMEM38A, TMEM38B, TMEM45A, TMEM68, TMT1A, TMTC4, TNC, TOX2, TOX3, TPSD1, TPX2, TRIM35, TRIM45, TRIM6, TRIP11, TRIP12,
TRMT10A, TRPA1, TRPM4, TRPM6, TSHR, TSN, TSPAN19, TSPAN2, TSPAN8, TTC13, TTK, TUBB2B, TXNDC16, UBE4A, UHRF1, UNC13B, UNC5A, UQCC3, URB1, USP45, USP48, USP8, UVRAG, VCF2, VEZT,
VPS33B, VPS41, VPS54, VRK1, VRK2, VWA8, WBP1L, WBP4, WDR35, WDR53, WDR5B, WDSUB1, WHAMM, WRN, XK, XRCC3, YPEL5, YY1AP1, ZBED3, ZBTB25, ZBTB41, ZBTB9, ZC3H13, ZCCHC10, ZDHHC23,
ZFP62, ZFYVE16, ZMYM1, ZNF101, ZNF133, ZNF136, ZNF184, ZNF197, ZNF211, ZNF223, ZNF226, ZNF23, ZNF230, ZNF260, ZNF268, ZNF280C, ZNF283, ZNF300, ZNF302, ZNF304, ZNF32, ZNF322, ZNF354B, ZNF432, ZNF45,
ZNF485, ZNF558, ZNF559, ZNF561, ZNF567, ZNF568, ZNF57, ZNF579, ZNF585A, ZNF600, ZNF605, ZNF670, ZNF678, ZNF700, ZNF766, ZNF805, ZNF813, ZNF823, ZNF83, ZNF93, ZRANB1, ZSCAN16, ZSCAN22

Targets supported by Microarrays, PAR-CLIP (6):
- RMDN2 (regulator of microtubule dynamics 2)
- RPS27L (ribosomal protein S27 like)
- VEZF1 (vascular endothelial zinc finger 1)
- LCOR (ligand dependent nuclear receptor corepressor)
- USP6NL (USP6 N-terminal like)
- NSD1 (nuclear receptor binding SET domain protein 1)

Targets supported by Microarrays, PAR-CLIP, RNA-Seq (1):
- KIF11 (kinesin family member 11)

Targets supported by Microarrays, PAR-CLIP, RNA-Seq, RPF-Seq (9):
- RFWD3 (ring finger and WD repeat domain 3)
- PLEKHB2 (pleckstrin homology domain containing B2)
- EID2 (EP300 interacting inhibitor of differentiation 2)
- CLDN12 (claudin 12)
- CBX6 (chromobox 6)
- TMPO (thymopoietin)
- PDCD4 (programmed cell death 4)
- NSD2 (nuclear receptor binding SET domain protein 2)
- NBN (nibrin)

Targets supported by Microarrays, PAR-CLIP, RNA-Seq, RPF-Seq, pSILAC (5):
- CPOX (coproporphyrinogen oxidase)
- GNB1 (G protein subunit beta 1)
- HNRNPU (heterogeneous nuclear ribonucleoprotein U)
- PXDN (peroxidasin)
- WDFY1 (WD repeat and FYVE domain containing 1)

Targets supported by Microarrays, PAR-CLIP, RPF-Seq (3):
- BUB1B (BUB1 mitotic checkpoint serine/threonine kinase B)
- SATB2 (SATB homeobox 2)
- RAB11FIP1 (RAB11 family interacting protein 1)

Targets supported by Microarrays, RNA-Seq (117):
KIF20B, COX7B, SPRY2, KNTC1, PTAR1, CTDSPL2, TBC1D15, OXLD1, MASTL, MIB1, TMX4, TRAPPC6B, NETO2, CLSPN, CENPQ, METTL21A, MRPL42, MTR, USP37, IL10RB, BDNF, BMP7, CIPC, MCM10, GAA,
CDK2, CCNE2, ORC6, CYBC1, SVIP, ACD, LRBA, PLK4, PIK3C2A, NUAK1, GTF2H3, ATP10D, ATP11C, RNF38, BRIP1, TENM2, CFAP36, TRAPPC13, TMEM65, RFC4, GLMP, ARHGAP35, RFLNB, POLQ, CMC1,
HDHD2, MAP3K1, LIPA, TYW2, DNA2, ORC1, ZBTB6, PLPP1, CFH, RNF182, CENPE, ELOVL4, TLR4, C9orf40, EFHC1, PEPD, PSRC1, RAB11FIP2, PRKD2, EXOSC8, SPRING1, ZNF264, OARD1, ARHGEF18, HPS4,
BLCAP, ASPM, RNF141, HNRNPA0, ISG20, MMUT, HPDL, ZFP69B, SLC67A1, PEX2, UBE2C, EME1, DONSON, ATR, KRT17, GRK6, SKA3, SMYD3, TRIM59, RRM2B, CENPI, FANCL, SLBP, SHOC2, TRAM1L1,
TEX2, UBXN8, TDG, TOPBP1, RERG, PHKB, TK1, RBBP8, EML4, CCSER2, MTMR6, PPP1R16A, CIP2A, GOLGB1, GSKIP, RAD54L, CASK

Targets supported by Microarrays, RNA-Seq, RPF-Seq (157):
CDC6, SUPT16H, PIGM, MMAB, FADD, SMARCD2, NUDCD2, PRXL2B, GATD3, COA5, IFT38, LIG1, PRIM1, MOCS2, OSTM1, FAM111B, CCDC51, LOXL2, SDC1, RAB13, TCF12, PPP2R1B, ZCCHC17, BLVRA, PET100,
GINS2, RP2, IL18, FANCG, GLT8D2, COQ5, CEP78, DPM3, TLCD3A, SLC38A9, HAUS1, FOXM1, KIF18A, CENPA, ETFB, POLE3, ARHGAP18, IFI44, ARG2, CCN3, MYBL2, UBR7, ADAM12, RIMOC1, MSRB3,
SGMS1, RAB32, PJA2, FBXO45, SLC35A5, PARN, SFT2D2, CDC45, ISG15, EAPP, CDH4, GMNN, CEP76, CDC42SE1, RBMS3, OSBPL11, MARCKS, RAD51AP1, SERP1, IER5L, RNF20, TMEM106B, CAAP1, DRAM2, SUMF1,
IL1RAP, GINS1, PIP4K2C, RHNO1, WASHC5, HMGCR, APH1A, FBXO7, ARFIP1, NAA50, PINX1, HDHD5, AP1S1, TMEM243, CDT1, PCNA, PTPRA, VANGL1, CKAP2, STX6, TPD52, IFT52, TRAPPC3, CENPU, ARHGAP29,
CBX2, UBE2V2, C1GALT1, CAPG, CSK, NSDHL, TRAM1, CXCR4, SLC37A3, MZT1, UFM1, INSIG1, LYRM1, GNPDA2, LAMB2, RPA1, SEPTIN8, ASF1B, PSMC3IP, SUCLG2, RPL39L, DERA, NFYB, SPTSSA, CRISPLD1,
HDDC3, SKA1, AIG1, HMGN1, ZNF367, MSRB2, ANXA4, DCLRE1B, PDE6D, INTS7, GPNMB, DPYD, HELLS, NIPSNAP1, CDCA7L, SLC39A10, NHERF1, CAVIN3, PMM1, GPSM2, WDHD1, SAP130, LRR1, RNF40, TSPAN4,
FAM199X, MIS18A, CCDC25, CCNJL, DDB2, PARD6B, SHTN1

Targets supported by Microarrays, RNA-Seq, RPF-Seq, pSILAC (62):
- ABCB6 (ATP binding cassette subfamily B member 6 (LAN blood group))
- ADPGK (ADP dependent glucokinase)
- AP1B1 (adaptor related protein complex 1 subunit beta 1)
- ASH2L (ASH2 like, histone lysine methyltransferase complex subunit)
- B4GALT1 (beta-1,4-galactosyltransferase 1)
- BAG5 (BAG cochaperone 5)
- BAX (BCL2 associated X, apoptosis regulator)
- CAD (carbamoyl-phosphate synthetase 2, aspartate transcarbamylase, and dihydroorotase)
- CDCP1 (CUB domain containing protein 1)
- CDH2 (cadherin 2)
- CDK4 (cyclin dependent kinase 4)
- CDK9 (cyclin dependent kinase 9)
- CEBPZ (CCAAT enhancer binding protein zeta)
- CERS2 (ceramide synthase 2)
- CHAMP1 (chromosome alignment maintaining phosphoprotein 1)
- CHRAC1 (chromatin accessibility complex subunit 1)
- CRIP2 (cysteine rich protein 2)
- CSRP1 (cysteine and glycine rich protein 1)
- CTDNEP1 (CTD nuclear envelope phosphatase 1)
- DHX15 (DEAH-box helicase 15)
- DSG2 (desmoglein 2)
- FANCI (FA complementation group I)
- FLOT2 (flotillin 2)
- GOLGA7 (golgin A7)
- HADH (hydroxyacyl-CoA dehydrogenase)
- HMOX1 (heme oxygenase 1)
- HNRNPD (heterogeneous nuclear ribonucleoprotein D)
- ITGA6 (integrin subunit alpha 6)
- LMNB1 (lamin B1)
- LRRC8A (leucine rich repeat containing 8 VRAC subunit A)
- LRRC8C (leucine rich repeat containing 8 VRAC subunit C)
- MCM5 (minichromosome maintenance complex component 5)
- MOV10 (Mov10 RNA helicase)
- MRFAP1 (Morf4 family associated protein 1)
- MTHFD2 (methylenetetrahydrofolate dehydrogenase (NADP+ dependent) 2, methenyltetrahydrofolate cyclohydrolase)
- NELFCD (negative elongation factor complex member C/D)
- OAT (ornithine aminotransferase)
- PDLIM7 (PDZ and LIM domain 7)
- PGRMC2 (progesterone receptor membrane component 2)
- PICALM (phosphatidylinositol binding clathrin assembly protein)
- PIR (pirin)
- PRDX2 (peroxiredoxin 2)
- PRSS21 (serine protease 21)
- PSIP1 (PC4 and SRSF1 interacting protein 1)
- PWP1 (PWP1 homolog, endonuclein)
- RFC5 (replication factor C subunit 5)
- SDC4 (syndecan 4)
- SEPTIN6 (septin 6)
- SERPINB5 (serpin family B member 5)
- SLC25A22 (solute carrier family 25 member 22)
- SLC39A14 (solute carrier family 39 member 14)
- SLC44A1 (solute carrier family 44 member 1)
- SNX6 (sorting nexin 6)
- TASOR (transcription activation suppressor)
- TMOD3 (tropomodulin 3)
- TMX1 (thioredoxin related transmembrane protein 1)
- TPM3 (tropomyosin 3)
- UBAC2 (UBA domain containing 2)
- VASP (vasodilator stimulated phosphoprotein)
- WLS (Wnt ligand secretion mediator)
- YWHAQ (tyrosine 3-monooxygenase/tryptophan 5-monooxygenase activation protein theta)
- YWHAZ (tyrosine 3-monooxygenase/tryptophan 5-monooxygenase activation protein zeta)

Targets supported by Microarrays, RNA-Seq, Western Blot (1):
BRCA1

Targets supported by Microarrays, RNA-Seq, pSILAC (12):
- CENPF (centromere protein F)
- MYO1B (myosin IB)
- HSD17B11 (hydroxysteroid 17-beta dehydrogenase 11)
- NCAPG (non-SMC condensin I complex subunit G)
- GNPNAT1 (glucosamine-phosphate N-acetyltransferase 1)
- GNB2 (G protein subunit beta 2)
- GNAI2 (G protein subunit alpha i2)
- GNAI3 (G protein subunit alpha i3)
- WDR11 (WD repeat domain 11)
- GTF3C6 (general transcription factor IIIC subunit 6)
- DBN1 (drebrin 1)
- POLD1 (DNA polymerase delta 1, catalytic subunit)

Targets supported by Microarrays, RPF-Seq (122):
- ACTL6A (actin like 6A)
- ADAMTS3 (ADAM metallopeptidase with thrombospondin type 1 motif 3)
- AJUBA (ajuba LIM protein)
- ANKRD13C-DT (ANKRD13C divergent transcript)
- ANXA3 (annexin A3)
- AP1S3 (adaptor related protein complex 1 subunit sigma 3)
- B3GNT2 (UDP-GlcNAc:betaGal beta-1,3-N-acetylglucosaminyltransferase 2)
- BOLA1 (bolA family member 1)
- C10orf88 (chromosome 10 open reading frame 88)
- C5orf34 (chromosome 5 open reading frame 34)
- CCL2 (C-C motif chemokine ligand 2)
- CDC16 (cell division cycle 16)
- CDC25C (cell division cycle 25C)
- CDK5RAP2 (CDK5 regulatory subunit associated protein 2)
- CEP192 (centrosomal protein 192)
- CHST11 (carbohydrate sulfotransferase 11)
- CLIC2 (CLIC family member 2)
- CLN5 (CLN5 lysosomal BMP synthase)
- COMMD8 (COMM domain containing 8)
- COQ2 (coenzyme Q2, polyprenyltransferase)
- CRELD2 (CRELD disulfide isomerase 2)
- CRNKL1 (crooked neck pre-mRNA splicing factor 1)
- CXorf38 (chromosome X open reading frame 38)
- DCAF10 (DDB1 and CUL4 associated factor 10)
- DEPDC7 (DEP domain containing 7)
- DTL (denticleless E3 ubiquitin protein ligase adapter)
- DUT (deoxyuridine triphosphatase)
- DYNLT2B (dynein light chain Tctex-type 2B)
- EBPL (EBP like)
- EFNB2 (ephrin B2)
- EIF2AK4 (eukaryotic translation initiation factor 2 alpha kinase 4)
- EMC9 (ER membrane protein complex subunit 9)
- EPHA7 (EPH receptor A7)
- FAM120B (family with sequence similarity 120 member B)
- FBXO5 (F-box protein 5)
- FKBP1B (FKBP prolyl isomerase 1B)
- FOXP1 (forkhead box P1)
- FUNDC1 (FUN14 domain containing 1)
- GATA6 (GATA binding protein 6)
- GCH1 (GTP cyclohydrolase 1)
- GINS3 (GINS complex subunit 3)
- GOLPH3L (golgi phosphoprotein 3 like)
- GPSM1 (G protein signaling modulator 1)
- GSDME (gasdermin E)
- HS2ST1 (heparan sulfate 2-O-sulfotransferase 1)
- HS6ST2 (heparan sulfate 6-O-sulfotransferase 2)
- IFIT1 (interferon induced protein with tetratricopeptide repeats 1)
- IFIT2 (interferon induced protein with tetratricopeptide repeats 2)
- IL11 (interleukin 11)
- IMPACT (impact RWD domain protein)
- ITGB3BP (integrin subunit beta 3 binding protein)
- KCTD10 (potassium channel tetramerization domain containing 10)
- KIF15 (kinesin family member 15)
- KLHL13 (kelch like family member 13)
- KYAT3 (kynurenine aminotransferase 3)
- LDAH (lipid droplet associated hydrolase)
- LPGAT1 (lysophosphatidylglycerol acyltransferase 1)
- LRSAM1 (leucine rich repeat and sterile alpha motif containing 1)
- LZTFL1 (leucine zipper transcription factor like 1)
- MED7 (mediator complex subunit 7)
- MFAP5 (microfibril associated protein 5)
- MPC2 (mitochondrial pyruvate carrier 2)
- MPI (mannose phosphate isomerase)
- NICOL1 (NELL2 interacting cell ontogeny regulator 1)
- NSMCE1 (NSE1 component of SMC5/6 complex)
- NT5DC1 (5'-nucleotidase domain containing 1)
- NUCB2 (nucleobindin 2)
- NUDT12 (nudix hydrolase 12)
- NUDT2 (nudix hydrolase 2)
- NUDT9 (nudix hydrolase 9)
- OTUD6B (OTU deubiquitinase 6B)
- PIERCE1 (piercer of microtubule wall 1)
- PLAC8 (placenta associated 8)
- POLA1 (DNA polymerase alpha 1, catalytic subunit)
- POLE2 (DNA polymerase epsilon 2, accessory subunit)
- PPM1B (protein phosphatase, Mg2+/Mn2+ dependent 1B)
- PPP1CB (protein phosphatase 1 catalytic subunit beta)
- PPP2R5E (protein phosphatase 2 regulatory subunit B'epsilon)
- PPP3CB (protein phosphatase 3 catalytic subunit beta)
- PRKCZ (protein kinase C zeta)
- RASSF1 (Ras association domain family member 1)
- RBL1 (RB transcriptional corepressor like 1)
- REEP6 (receptor accessory protein 6)
- RFC3 (replication factor C subunit 3)
- RMI2 (RecQ mediated genome instability 2)
- RPP25 (ribonuclease P/MRP subunit p25)
- S100PBP (S100P binding protein)
- SCARA3 (scavenger receptor class A member 3)
- SERINC5 (serine incorporator 5)
- SIRT1 (sirtuin 1)
- SIX1 (SIX homeobox 1)
- SLC18B1 (solute carrier family 18 member B1)
- SLC35A1 (solute carrier family 35 member A1)
- SLC35B4 (solute carrier family 35 member B4)
- SLC6A9 (solute carrier family 6 member 9)
- SLK (STE20 like kinase)
- SPC25 (SPC25 component of NDC80 kinetochore complex)
- SPIN4 (spindlin family member 4)
- STIL (STIL centriolar assembly protein)
- STK39 (serine/threonine kinase 39)
- STMN3 (stathmin 3)
- SVBP (small vasohibin binding protein)
- TBC1D22A (TBC1 domain family member 22A)
- TCIM (transcriptional and immune response regulator)
- THEM6 (thioesterase superfamily member 6)
- THOC7 (THO complex subunit 7)
- THYN1 (thymocyte nuclear protein 1)
- TIA1 (TIA1 cytotoxic granule associated RNA binding protein)
- TIMM10B (translocase of inner mitochondrial membrane 10B)
- TMA16 (translation machinery associated 16 homolog)
- TMEM128 (transmembrane protein 128)
- TMEM254 (transmembrane protein 254)
- TNIK (TRAF2 and NCK interacting kinase)
- TNS4 (tensin 4)
- TRIM37 (tripartite motif containing 37)
- TTC39C (tetratricopeptide repeat domain 39C)
- TTC8 (tetratricopeptide repeat domain 8)
- UPF2 (UPF2 regulator of nonsense mediated mRNA decay)
- VPS4A (vacuolar protein sorting 4 homolog A)
- VTI1B (vesicle transport through interaction with t-SNAREs 1B)
- XPA (XPA, DNA damage recognition and repair factor)
- ZNF580 (zinc finger protein 580)

Targets supported by Microarrays, RPF-Seq, pSILAC (18):
- GPC1 (glypican 1)
- MINPP1 (multiple inositol-polyphosphate phosphatase 1)
- SPC24 (SPC24 component of NDC80 kinetochore complex)
- EMD (emerin)
- GAK (cyclin G associated kinase)
- LGALS3BP (galectin 3 binding protein)
- PLXDC2 (plexin domain containing 2)
- DOLPP1 (dolichyldiphosphatase 1)
- CHMP2A (charged multivesicular body protein 2A)
- LNPEP (leucyl and cystinyl aminopeptidase)
- CDH13 (cadherin 13)
- CCDC22 (CCC complex scaffolding subunit CCDC22)
- CTBP2 (C-terminal binding protein 2)
- DCAKD (dephospho-CoA kinase domain containing)
- RRP36 (ribosomal RNA processing 36)
- RALB (RAS like proto-oncogene B)
- HP1BP3 (heterochromatin protein 1 binding protein 3)
- MCM3 (minichromosome maintenance complex component 3)

Targets supported by Microarrays, Western Blot (1):
CHEK1

Targets supported by Microarrays, Western Blot, pSILAC (1):
MCM7

Targets supported by Microarrays, pSILAC (58):
KIF2C NIFK SMC4 AHNAK2 COL6A5 LCP1 MAD2L1 SLC27A4 CNIH4 PLS3 TPM1 EXOC2 ABCC1 PNN POM121C MCM4 PDIA3 DHRS1 MDC1 CETN3 PLS1 EDF1 ZNF622 GNAT2 RAB30
COPB1 CCDC124 IST1 COPZ1 CNOT12 ECHS1 DCUN1D1 ODR4 JUP COMMD2 FLNB THY1 SRSF6 NUP160 AFAP1 KRT75 MYO1A KIF4A FOLR1 MOB4 GNAI1 EFTUD2 EIF4E NUP50 FBN1
TPM2 MCM2 MYO3B ACTC1 SUGP1 COPG1 MRPL19 PQBP1

Targets supported by Other (1):
- IGF1 (insulin like growth factor 1)

Targets supported by PAR-CLIP (68):
- AC253536.7
- AGR2 (anterior gradient 2, protein disulphide isomerase family member)
- CCT3 (chaperonin containing TCP1 subunit 3)
- CDK17 (cyclin dependent kinase 17)
- CEP170 (centrosomal protein 170)
- CFAP95 (cilia and flagella associated protein 95)
- CHMP2B (charged multivesicular body protein 2B)
- CLHC1 (clathrin heavy chain linker domain containing 1)
- CRKL (CRK like proto-oncogene, adaptor protein)
- CYP2S1 (cytochrome P450 family 2 subfamily S member 1)
- DCAF7 (DDB1 and CUL4 associated factor 7)
- DNAJC14 (DnaJ heat shock protein family (Hsp40) member C14)
- DYNC1LI2 (dynein cytoplasmic 1 light intermediate chain 2)
- EIF3B (eukaryotic translation initiation factor 3 subunit B)
- ERBB3 (erb-b2 receptor tyrosine kinase 3)
- ERCC6 (ERCC excision repair 6, chromatin remodeling factor)
- GRB2 (growth factor receptor bound protein 2)
- GRINA (glutamate ionotropic receptor NMDA type subunit associated protein 1)
- H4C13 (H4 clustered histone 13)
- HIST1H3B
- HOXB3 (homeobox B3)
- IARS1 (isoleucyl-tRNA synthetase 1)
- IREB2 (iron responsive element binding protein 2)
- KAT7 (lysine acetyltransferase 7)
- MAB21L1 (mab-21 like 1)
- MAPRE1 (microtubule associated protein RP/EB family member 1)
- MT-ND1 (mitochondrially encoded NADH dehydrogenase 1)
- MT-ND2 (mitochondrially encoded NADH dehydrogenase 2)
- MTHFD1L (methylenetetrahydrofolate dehydrogenase (NADP+ dependent) 1 like)
- MYRFL (myelin regulatory factor like)
- N4BP2 (NEDD4 binding protein 2)
- NUCLEOLIN (nucleolin multifunctional protein)
- NUDT21 (nudix hydrolase 21)
- PAFAH1B2 (platelet activating factor acetylhydrolase 1b catalytic subunit 2)
- PANX3 (pannexin 3)
- PAX9 (paired box 9)
- PCCB (propionyl-CoA carboxylase subunit beta)
- PDCD11 (programmed cell death 11)
- PDE4A (phosphodiesterase 4A)
- PDE7A (phosphodiesterase 7A)
- PRKAR1A (protein kinase cAMP-dependent type I regulatory subunit alpha)
- PSMB1 (proteasome 20S subunit beta 1)
- PSMB4 (proteasome 20S subunit beta 4)
- PTEN (phosphatase and tensin homolog)
- RAB14 (RAB14, member RAS oncogene family)
- RAB5B (RAB5B, member RAS oncogene family)
- RBM38 (RNA binding motif protein 38)
- REEP3 (receptor accessory protein 3)
- RERE (arginine-glutamic acid dipeptide repeats)
- RNMT (RNA guanine-7 methyltransferase)
- RPS23 (ribosomal protein S23)
- SACS (sacsin molecular chaperone)
- SERPINB9 (serpin family B member 9)
- SETDB1 (SET domain bifurcated histone lysine methyltransferase 1)
- SF3B3 (splicing factor 3b subunit 3)
- SFRP2 (secreted frizzled related protein 2)
- SHISA6 (shisa family member 6)
- SLC25A28 (solute carrier family 25 member 28)
- SLC7A1 (solute carrier family 7 member 1)
- SNX3 (sorting nexin 3)
- SYF2 (SYF2 pre-mRNA splicing factor)
- TAB3 (TGF-beta activated kinase 1 (MAP3K7) binding protein 3)
- TECR (trans-2,3-enoyl-CoA reductase)
- WARS1 (tryptophanyl-tRNA synthetase 1)
- ZIC2 (Zic family zinc finger 2)
- ZNF680 (zinc finger protein 680)
- ZNF717 (zinc finger protein 717)
- ZNF90 (zinc finger protein 90)

Targets supported by PAR-CLIP, RNA-Seq (16):
- PRR14L (proline rich 14 like)
- PRKRIP1 (PRKR interacting protein 1)
- U2AF2 (U2 small nuclear RNA auxiliary factor 2)
- AAR2 (AAR2 splicing factor)
- RNF145 (ring finger protein 145)
- H4C16 (H4 histone 16)
- DIPK1B (divergent protein kinase domain 1B)
- LMO4 (LIM domain only 4)
- TBC1D14 (TBC1 domain family member 14)
- NUCKS1 (nuclear casein kinase and cyclin dependent kinase substrate 1)
- SESN3 (sestrin 3)
- QSER1 (glutamine and serine rich 1)
- PSMA7 (proteasome 20S subunit alpha 7)
- PIP4P1 (phosphatidylinositol-4,5-bisphosphate 4-phosphatase 1)
- TTC33 (tetratricopeptide repeat domain 33)
- GOSR2 (golgi SNAP receptor complex member 2)

Targets supported by PAR-CLIP, RNA-Seq, RPF-Seq (19):
- STMP1 (short transmembrane mitochondrial protein 1)
- ATG5 (autophagy related 5)
- NACC1 (nucleus accumbens associated 1)
- METTL5 (methyltransferase 5, N6-adenosine)
- CRK (CRK proto-oncogene, adaptor protein)
- NINJ1 (ninjurin 1)
- FAM107B (family with sequence similarity 107 member B)
- H4C8 (H4 clustered histone 8)
- RNF7 (ring finger protein 7)
- MANBAL (mannosidase beta like)
- LRATD2 (LRAT domain containing 2)
- PHF6 (PHD finger protein 6)
- HYCC1 (hyccin PI4KA lipid kinase complex subunit 1)
- KDELR2 (KDEL endoplasmic reticulum protein retention receptor 2)
- RAB5A (RAB5A, member RAS oncogene family)
- GTF3C1 (general transcription factor IIIC subunit 1)
- SLC71A1 (solute carrier family 71 member 1)
- FIBP (FGF1 intracellular binding protein)
- TXNRD1 (thioredoxin reductase 1)

Targets supported by PAR-CLIP, RNA-Seq, RPF-Seq, pSILAC (3):
ACTB, CSNK2A2, ANP32B

Targets supported by PAR-CLIP, RPF-Seq (18):
ASCC2 BRD4 CCDC50 EXTL3 KLHL7 KRTCAP2 LGR4 NLN POLDIP3 PPP1CC SP3 SPECC1L SPPL3 STARD4 TGIF1 U2SURP YAP1 ZFP91

Targets supported by PAR-CLIP, pSILAC (1):
H3C15

Targets supported by RNA-Seq (777):
AAAS, AAGAB, ABCD3, ABHD6, ABT1, ACAP3, ACBD6, ACOT2, ACOT9, ACTR1B, ADAM32, ADCY7, ADGRG6, ADI1, ADISSP, AEBP1, AGBL5, AGK, AKR7A2, ALDH3A2, ALDH9A1, ANAPC7, ANKRD13A, ANKRD27, ANO10,
ANOS1, ANXA11, APBB2, APOL6, ARFGAP1, ARL3, ARL5B, ARL8B, ARPC1B, ARRB2, ARV1, ASB1, ASCC1, ATE1, ATF4, ATG4B, ATOX1, ATP13A2, ATP1B3, ATP23, ATP5MC1, ATP5MC2, ATP5MF, ATP5PD, AVPI1,
AZI2, B4GALT2, B4GALT6, BABAM1, BBIP1, BCAR1, BCKDHA, BCL2L13, BCL2L2, BCL9L, BEX4, BIN3, BLVRB, BMAL2, BMP5, BRAT1, BRK1, BROX, BTBD6, BUB1, C11orf24, C11orf98, C19orf25, C1orf21, C1S
